Organism: Caenorhabditis elegans
Source: Alliance of Genome Resources curated wild-type expression

Genes expressed here (1):
- lin-12 (lin-12/Notch intracellular domain): (Nematoda Life Stage, in situ reporter) PMID:8647389

Structure: Z1.paapaap hermaphrodite
Anterior epithelial sheath cell of proximal arms, have muscle fibers, of pedigree Z1.paapaap.
Identifier: WBbt:0004476
Parent terms: is a anterior epithelial sheath cell of proximal gonadal arms
